Organism: Homo sapiens
Source: miEAA, miRTarBase mature

microRNAs (113):
hsa-miR-4716-5p, hsa-miR-4658, hsa-miR-4734, hsa-miR-5692a, hsa-miR-532-3p, hsa-miR-15b-5p, hsa-miR-4761-5p, hsa-miR-654-5p, hsa-miR-6734-3p, hsa-miR-6815-5p, hsa-miR-1909-3p, hsa-miR-122-5p, hsa-miR-6829-3p, hsa-miR-330-5p, hsa-miR-660-3p, hsa-miR-6889-5p, hsa-miR-4711-3p, hsa-miR-3944-5p, hsa-miR-671-5p, hsa-miR-1908-5p, hsa-miR-3187-5p, hsa-miR-378g, hsa-miR-1281, hsa-miR-665, hsa-miR-4706,
hsa-miR-6880-5p, hsa-miR-4258, hsa-miR-4486, hsa-miR-6787-5p, hsa-miR-1207-5p, hsa-miR-326, hsa-miR-1268a, hsa-miR-7114-5p, hsa-miR-766-3p, hsa-miR-3925-3p, hsa-miR-6791-3p, hsa-miR-6770-5p, hsa-miR-1909-5p, hsa-miR-6081, hsa-miR-3665, hsa-miR-6860, hsa-miR-6777-5p, hsa-miR-6749-3p, hsa-miR-504-3p, hsa-miR-505-5p, hsa-miR-541-3p, hsa-miR-4480, hsa-miR-1268b, hsa-miR-5047, hsa-miR-4767,
hsa-miR-1260a, hsa-miR-2681-3p, hsa-miR-548e-5p, hsa-miR-363-5p, hsa-miR-486-3p, hsa-miR-939-5p, hsa-miR-4763-3p, hsa-miR-4688, hsa-miR-663a, hsa-miR-424-5p, hsa-miR-5189-5p, hsa-miR-6722-3p, hsa-miR-3659, hsa-miR-4763-5p, hsa-miR-3138, hsa-miR-4632-3p, hsa-miR-612, hsa-miR-497-5p, hsa-miR-6745, hsa-miR-7108-3p, hsa-miR-3613-3p, hsa-miR-433-3p, hsa-miR-1343-5p, hsa-miR-96-3p, hsa-miR-1539,
hsa-miR-1306-5p, hsa-miR-3193, hsa-miR-16-5p, hsa-miR-6865-5p, hsa-miR-6838-5p, hsa-miR-1224-3p, hsa-miR-6759-5p, hsa-miR-92b-3p, hsa-miR-203a-3p, hsa-miR-1301-3p, hsa-miR-6124, hsa-miR-6756-5p, hsa-miR-6766-5p, hsa-miR-6776-5p, hsa-miR-1293, hsa-miR-744-5p, hsa-miR-1260b, hsa-miR-4485-5p, hsa-miR-1285-3p, hsa-miR-134-3p, hsa-miR-4707-3p, hsa-miR-6083, hsa-miR-6790-5p, hsa-miR-6743-5p, hsa-miR-574-5p,
hsa-miR-4660, hsa-miR-3074-3p, hsa-miR-5193, hsa-miR-4800-5p, hsa-miR-3667-3p, hsa-miR-4793-5p, hsa-miR-15a-5p, hsa-miR-6814-5p, hsa-miR-4749-5p, hsa-miR-195-5p, hsa-miR-4694-3p, hsa-miR-6721-5p, hsa-miR-4483

microRNA set: MAFK
